biological adhesion
Homo sapiens, Harmonizome dataset GO Biological Process Annotations 2015

The attachment of a cell or organism to a substrate or other organism. (Gene Ontology, GO_0022610)

Link: http://amigo.geneontology.org/amigo/term/GO:0022610
Set type: biological process

Genes (970):
AATF, ABL1, ABL2, ACE2, ACHE, ACKR3, ACTB, ACTG1, ACTN2, ADA, ADAM12, ADAM15, ADAM17, ADAM2, ADAM22, ADAM23, ADAM8, ADAM9, ADAMTS12, ADAMTS13, ADGRB1, ADGRE1, ADGRE2, ADGRE5, ADGRG1,
ADGRL1, ADGRV1, AFDN, AGGF1, AGT, AIMP1, AJAP1, AJUBA, AKIP1, ALCAM, AMBN, AMBP, AMELX, AMIGO1, AMIGO2, AMIGO3, AMTN, ANGPT1, ANGPTL3, ANOS1, ANTXR1, ANXA1, ANXA9, AOC3, APBA1,
APC, APLP1, APP, ARF6, ARHGAP5, ARVCF, ASTL, ASTN1, ATP1B1, ATP1B2, ATP2A2, ATP2C1, ATP4B, ATP7A, AXL, AZGP1, AZI2, B2M, B4GALT1, BATF, BAX, BCAM, BCAN, BCAR1, BCL11A,
BCL11B, BCL2, BCL2L11, BCL3, BGLAP, BLK, BLM, BLOC1S4, BMP10, BMP7, BMX, BOC, BRAF, BTN3A1, BYSL, CADM1, CADM2, CADM3, CADM4, CAMSAP3, CASK, CASP8, CASS4, CBLB, CBLL1,
CBLN1, CCL11, CCL2, CCL21, CCL5, CCN1, CCN2, CCN3, CCN4, CCN5, CCN6, CCND3, CCR1, CCR3, CCR8, CD151, CD164, CD1C, CD1D, CD2, CD209, CD22, CD226, CD24, CD276,
CD28, CD300A, CD33, CD34, CD36, CD3D, CD3E, CD3G, CD4, CD40LG, CD44, CD47, CD58, CD6, CD63, CD7, CD72, CD80, CD81, CD84, CD86, CD8A, CD8B, CD9, CD93,
CD96, CD99, CD99L2, CDC42, CDH1, CDH10, CDH11, CDH12, CDH13, CDH15, CDH16, CDH17, CDH18, CDH19, CDH2, CDH20, CDH22, CDH23, CDH24, CDH26, CDH3, CDH4, CDH5, CDH6, CDH7,
CDH8, CDH9, CDHR1, CDHR2, CDHR3, CDHR4, CDHR5, CDK5, CDK5R1, CDK6, CDON, CDSN, CEACAM1, CEACAM5, CELSR1, CELSR2, CELSR3, CERCAM, CFDP1, CGREF1, CHD7, CHL1, CHST10, CHST4, CIB1,
CLCA2, CLDN1, CLDN10, CLDN11, CLDN12, CLDN14, CLDN15, CLDN16, CLDN17, CLDN18, CLDN19, CLDN2, CLDN20, CLDN22, CLDN23, CLDN3, CLDN4, CLDN5, CLDN6, CLDN7, CLDN8, CLDN9, CLEC4A, CLEC4F, CLEC4M,
CLEC7A, CLIC1, CLSTN1, CLSTN2, CLSTN3, CNTN1, CNTN2, CNTN3, CNTN4, CNTN5, CNTN6, CNTNAP1, CNTNAP2, CNTNAP3, CNTNAP4, CNTNAP5, COL12A1, COL13A1, COL14A1, COL15A1, COL16A1, COL17A1, COL18A1, COL19A1, COL28A1,
COL3A1, COL4A3, COL4A6, COL5A1, COL5A3, COL6A1, COL6A2, COL6A3, COL6A5, COL6A6, COL7A1, COL8A1, COL8A2, COMP, CORO1A, CRIP3, CRISP2, CRNN, CRTAM, CSF3R, CSRP1, CSTA, CTNNA1, CTNNA2, CTNNA3,
CTNNAL1, CTNNB1, CTNND1, CTNND2, CTPS1, CUZD1, CX3CL1, CX3CR1, CXADR, CXCL12, CXCR3, CXCR4, CYFIP2, CYP1B1, DAB1, DAG1, DCHS1, DCHS2, DDOST, DDR1, DDR2, DEFB118, DGCR2, DLG1, DLG5,
DNAJA3, DOCK2, DOCK8, DPP4, DPT, DSC1, DSC2, DSC3, DSCAM, DSCAML1, DSG1, DSG2, DSG3, DSG4, DSP, DST, ECM2, EDA, EDIL3, EFNA1, EFNB1, EFNB2, EFS, EGFL6, EGFL7,
EGFR, EGR1, ELF4, EMB, EMILIN1, EMILIN2, EMP2, ENG, ENTPD1, EOMES, EPB41L5, EPDR1, EPHA1, EPHA2, EPHA3, EPHA4, EPHA8, EPHB1, EPHB3, EPHB4, ERBIN, ERF, ESAM, EZR, F11R,
F2RL1, FADD, FAP, FARP2, FAT1, FAT2, FAT3, FAT4, FBLIM1, FBLN5, FBLN7, FER, FERMT1, FERMT2, FERMT3, FEZ1, FGA, FGB, FGFRL1, FGG, FIBP, FKBP1A, FKBP1B, FLNA, FLOT2,
FLRT1, FLRT2, FLRT3, FN1, FNDC3A, FOXF1, FOXP1, FOXP3, FPR2, FREM1, FREM2, FREM3, FUT7, FYN, FZD4, FZD5, FZD7, FZD8, GAS6, GATA1, GATA3, GBP2, GCNT1, GFUS, GIMAP1,
GLDN, GLI3, GNAS, GNE, GOLPH3, GP1BA, GP1BB, GP5, GP9, GPNMB, GRHL2, GRID2, HABP2, HAPLN1, HAPLN2, HAPLN3, HAPLN4, HAS1, HAS3, HBB, HCK, HEPACAM, HES1, HES5, HLA-E,
HOXD3, HPSE, HSH2D, HSP90AB1, HSPB1, HSPD1, IBSP, ICAM1, ICAM2, ICAM3, ICAM4, ICAM5, ICOS, IFNA10, IFNA14, IFNA16, IFNA17, IFNA21, IFNA4, IFNA5, IFNA6, IFNA7, IFNA8, IFNAR1, IFNB1,
IFNE, IFNG, IFNK, IFNW1, IGFALS, IGFBP7, IGLON5, IGSF11, IGSF5, IGSF9, IGSF9B, IHH, IKZF1, IL12B, IL15, IL18R1, IL1B, IL1RAPL1, IL2, IL23A, IL32, IL4, IL7R, ILK, INPPL1,
INS, IRF1, IRF4, ISLR, ITGA1, ITGA10, ITGA11, ITGA2, ITGA2B, ITGA3, ITGA4, ITGA5, ITGA6, ITGA7, ITGA8, ITGA9, ITGAD, ITGAE, ITGAL, ITGAM, ITGAV, ITGAX, ITGB1, ITGB1BP1, ITGB2,
ITGB3, ITGB3BP, ITGB4, ITGB5, ITGB6, ITGB7, ITGB8, ITGBL1, ITK, IZUMO1, IZUMO1R, JAG2, JAM2, JAM3, JAML, JCAD, JMJD6, JUP, KIF13B, KIF14, KIFC3, KIRREL1, KIRREL2, KIT, KITLG,
L1CAM, LAMA1, LAMA2, LAMA3, LAMA4, LAMA5, LAMB1, LAMB2, LAMB3, LAMB4, LAMC1, LAMC2, LAMC3, LAT, LCK, LCP1, LEF1, LEP, LGALS3BP, LGALS4, LIG4, LILRB1, LIMS1, LIMS2, LMLN,
LOXL2, LPP, LPXN, LRFN3, LRP6, LRRC15, LRRN2, LSAMP, LY6D, LY9, LYPD3, LYVE1, MADCAM1, MAEA, MAFB, MAG, MAGI1, MALT1, MCAM, MEGF10, MEGF11, MERTK, METAP1, MFAP4, MFGE8,
MICA, MICALL2, MICB, MKLN1, MMP24, MMRN1, MOG, MPDZ, MPZL2, MPZL3, MSLN, MSN, MTSS1, MUC16, MUC4, MYBPC1, MYBPC2, MYBPC3, MYBPH, MYH10, MYH9, MYL12A, MYL9, MYO1G, NCAM1,
NCAM2, NCAN, NCK1, NCK2, NCOR1, NCSTN, NECTIN1, NECTIN2, NECTIN3, NECTIN4, NEDD4, NEDD9, NEGR1, NEO1, NFASC, NHEJ1, NID1, NID2, NINJ1, NINJ2, NKAP, NKX2-3, NLGN1, NLGN2, NLGN3,
NLGN4X, NLGN4Y, NLRC3, NPHP1, NPHP4, NPHS1, NPNT, NPTN, NRCAM, NRP2, NRXN1, NRXN2, NRXN3, NT5E, NTM, NTN1, NUAK1, OLFM4, OLR1, OMD, OMG, OPCML, OTOA, P2RX7, P2RY12,
PARVA, PARVB, PARVG, PATZ1, PAX1, PCDH1, PCDH10, PCDH11X, PCDH11Y, PCDH12, PCDH15, PCDH17, PCDH18, PCDH19, PCDH20, PCDH7, PCDH8, PCDH9, PCDHA1, PCDHA10, PCDHA11, PCDHA12, PCDHA13, PCDHA2, PCDHA3,
PCDHA4, PCDHA5, PCDHA6, PCDHA7, PCDHA8, PCDHA9, PCDHAC1, PCDHAC2, PCDHB1, PCDHB10, PCDHB11, PCDHB12, PCDHB13, PCDHB14, PCDHB15, PCDHB16, PCDHB2, PCDHB3, PCDHB4, PCDHB5, PCDHB6, PCDHB7, PCDHB8, PCDHB9, PCDHGA1,
PCDHGA10, PCDHGA11, PCDHGA12, PCDHGA2, PCDHGA3, PCDHGA4, PCDHGA5, PCDHGA6, PCDHGA7, PCDHGA8, PCDHGA9, PCDHGB1, PCDHGB2, PCDHGB3, PCDHGB4, PCDHGB5, PCDHGB6, PCDHGB7, PCDHGC3, PCDHGC4, PCDHGC5, PDGFRA, PDPN, PDZD2, PEAK1,
PECAM1, PERP, PGAP6, PGM5, PIK3CB, PIK3CD, PIK3CG, PIP5K1C, PKD1, PKD1L1, PKHD1, PKN2, PKNOX1, PKP1, PKP2, PKP3, PKP4, PLEK, PLEKHA7, PLPP3, PLXNC1, PNN, PODXL, PODXL2, POPDC1,
POSTN, PPARD, PPFIA1, PPFIA2, PPFIBP1, PPP3CA, PPP3CB, PREX1, PRKCA, PRKCE, PRKD2, PRKDC, PRKX, PRLR, PRPH2, PSEN1, PSEN2, PSMB10, PSTPIP1, PTGER4, PTK7, PTPN2, PTPN22, PTPN6, PTPRC,
PTPRD, PTPRF, PTPRK, PTPRM, PTPRS, PTPRT, PTPRU, PVR, PXN, RAB1A, RAB27A, RAC1, RAC2, RADIL, RAG1, RAG2, RAP2B, RAPGEF1, RAPH1, RC3H1, RC3H2, REG3A, RELB, RELN, RET,
RGMB, RHOB, RHOH, RIC8A, RIPK2, RIPK3, RNASE10, RND3, ROBO1, ROBO2, ROCK1, ROM1, ROPN1B, RORA, RORC, RPL22, RPS6, RPSA, RS1, RSAD2, RUNX2, S100A8, S100A9, S1PR1, SATB1,
SCARB1, SCARB2, SCARF1, SCARF2, SCN1B, SCRIB, SDK1, SDK2, SELE, SELL, SELP, SELPLG, SEMA4A, SEMA4D, SEMA5A, SGCE, SHC1, SHH, SIGLEC1, SIGLEC10, SIGLEC11, SIGLEC12, SIGLEC14, SIGLEC5, SIGLEC6,
SIGLEC7, SIGLEC8, SIGLEC9, SIRPA, SIRPG, SLA2, SLAMF7, SLC11A1, SLC7A11, SLIT2, SLURP1, SMAD3, SMAD6, SNED1, SORBS1, SORBS2, SORBS3, SOX4, SOX9, SP3, SPACA4, SPAM1, SPECC1, SPOCK1, SPON1,
SPON2, SPP1, SRC, SRCIN1, SRF, SRGAP2, SRPX, SRPX2, SSPN, SSPOP, SSX2IP, STAB1, STAB2, STAT5A, STAT5B, STK10, STOML2, STX11, STXBP1, STXBP3, SUSD5, SVEP1, SYK, SYMPK, TBX21,
TCF3, TCF7, TECTA, TEK, TENM3, TGFB1, TGFB1I1, TGFBI, THBS1, THBS2, THBS3, THBS4, THEMIS2, THY1, TIAM1, TIMM10B, TINAG, TLN1, TLN2, TMEM8B, TNC, TNF, TNFAIP6, TNFRSF12A, TNFRSF4,
TNFSF14, TNFSF18, TNFSF4, TNFSF8, TNIP1, TNN, TNR, TNXB, TOR1A, TP53, TPBG, TREML2, TRO, TROAP, TRPM7, TSC1, TSPAN32, TTYH1, TXK, TYRO3, UMOD, VAMP3, VAV1, VCAM1, VCAN,
VCL, VEZT, VMP1, VNN1, VTN, VWA2, VWF, WAS, WNT1, WNT3A, WNT4, WNT7B, XRCC4, ZAN, ZAP70, ZBTB1, ZBTB32, ZFP36L1, ZFP36L2, ZYX
